Set: Inferior_frontal_gyrus
Species: Homo sapiens
Database: Enrichr library Jensen TISSUES
Set type: genes or proteins expressed in a tissue or cell type
Resource: http://tissues.jensenlab.org/

Genes (9):
- PRSS3 (serine protease 3)
- USP15 (ubiquitin specific peptidase 15)
- SPEN (spen family transcriptional repressor)
- MREG (melanoregulin)
- PAQR5 (progestin and adipoQ receptor family member 5)
- LINC-PINT (long independently transcribed non-coding RNA, p53 induced transcript)
- CAMK2G (calcium/calmodulin dependent protein kinase II gamma)
- CCDC68 (coiled-coil domain containing 68)
- HMSD (histocompatibility minor serpin domain containing)
